Gene list: MPT_INCREASED_PROSTATE_INTRAEPITHELIAL_NEOPLASIA_INCIDENCE
Species: Mus musculus
Database: MSigDB 2026.2.Mm, tumour phenotype ontology
Description: higher than normal incidence of a non-invasive neoplastic proliferation of the epithelial cells that line the acini and the ducts of the prostate gland
Exact source: MP:0009219

Members (7):
Acp3 Eaf2 Ldah Msmb Nbn Nkx3-1 Pten
